GO term: phenylalanine-tRNA ligase complex
Species: Xenopus laevis
Database: Gene Ontology annotations
Description: An enzyme complex that catalyzes the ligation of phenylalanine to tRNA(Phe), forming L-phenylalanyl-tRNA(Phe).
Identifier: GO:0009328
Parent terms: is a catalytic complex; part of cytoplasm
Aspect: cellular component
Evidence codes: ISS sequence or structural similarity

Genes annotated directly (2):
- farsa.S (phenylalanyl-tRNA synthetase subunit alpha S homeolog): part of, ISS
- farsa.L (phenylalanyl-tRNA synthetase subunit alpha L homeolog): part of, ISS
